broad specificity oxidative DNA demethylase activity
Xenopus tropicalis, Gene Ontology annotations

Catalysis of the reaction: a methylated nucleobase within DNA + 2-oxoglutarate + O2 = a nucleobase within DNA + formaldehyde + succinate + CO2. Catalyzes oxidative demethylation of the DNA base lesions N1- methyladenine, N3-methylcytosine, N1-methylguanine, and N3- methylthymine. Can also act of RNA.

Identifier: GO:0035516
Synonyms: 2-oxoglutarate-dependent DNA demethylase
Parent terms: is a 2-oxoglutarate-dependent dioxygenase activity; is a DNA demethylase activity
Aspect: molecular function
Evidence codes: IBA biological aspect of ancestor; IEA electronic annotation

Genes annotated directly (4):
- alkbh1 (alkB homolog 1, histone H2A dioxygenase): enables, IEA; IBA
- alkbh2 (alkB homolog 2, alpha-ketoglutarate-dependent dioxygenase): enables, IEA; IBA
- alkbh3 (alkB homolog 3, alpha-ketoglutarate-dependent dioxygenase): enables, IEA
- fto (FTO alpha-ketoglutarate dependent dioxygenase): enables, IEA; IBA
